Transcription factor: ZNF157 (zinc finger protein 157)
Species: Homo sapiens
Database: ChEA3 tissue library, brain
Content: genes co-expressed with the factor in samples of this tissue

Co-expressed genes (300):
AC006160.8, RP11-524L6.4, OR52A1, BIRC8, CCDC70, RPL5P21, BTNL3, OR4K5, SIRPB3P, VIRMA, RP11-172C16.4, RP11-159F24.2, CTAGE13P, NIBAN3, NLRP12, RP5-1092L12.2, IKZF3, GGT6, SFTPB, NUP54, RP11-404P21.9, LCT, APOBEC3G, BMP3, RP11-798G7.4,
SLC25A5P3, OR4C10P, RP1-72A23.3, TLCD2, SLC26A6, MS4A10, PSMA2, AC073065.3, ZNF556, OR10H1, FCAMR, VN1R108P, RP11-515E23.1, SLX4IP, SPIB, STMND1, RP11-347C12.3, PSMD9, XRCC6P5, GAPDHP61, RP11-58E21.1, CD300LD, ZNF554, SLC23A3, HMGB1P1,
OR7D2, TAMM41, RP11-995C19.2, RP11-215G15.4, SLC19A3, TUT4, NUP42, RPL7P25, TCF23, C6orf132, LAIR1, PPIAP21, HCAR1, TRIM73, GUCA1A, KCTD9P6, VENTX, RP11-286N22.8, AC008072.1, STMP1, CCDC38, SPMIP5, CTD-2521M24.4, RP11-43A1.1, MYO15A,
KCNK6, ADAMTS7P4, PRAMEF30P, RP11-543F8.3, LRRC74B, SULT2A1, RP1-197J16.2, VN1R74P, RP11-325M4.2, RP11-373D7.1, RP11-697E23.1, GS1-466O4.2, RP11-192B18.1, RP11-468N14.4, GS1-466O4.5, USP9YP32, USP9YP7, CTD-2526L21.2, MTND4LP26, ELOCP24, IGHVIII-5-2, RP11-313I2.8, DEFB105B, USP9YP33, RP11-69H14.9,
RP11-485B17.5, IGHVIII-76-1, KRTAP9-10P, RP11-75N20.2, B4GALNT2P1, OR5AP1P, RP6-166C19.22, CH17-223I5.10, RP1-249C1.1, IGHVII-15-1, NEK5, RFPL4AP7, MTCYBP8, RP11-468N14.1, AC090955.5, RP5-1021I20.7, IGLVVI-25-1, CTD-2267G17.2, DUX4L1, DUX4L2, DUX4L3, DUX4L5, DUX4L6, RP11-524L6.3, IGHVII-53-1,
RP11-564H18.1, CH17-60O17.6, IGHV1-14, TSPY25P, RPL7AP13, IGLJ4, RP11-303G3.10, IGKV3-25, RP11-32B5.4, ZYXP1, GU182338.2, IGHVIII-67-3, IGHV3-54, RP11-163I18.2, RP11-417P24.1, RP11-790L1.3, IGHJ2P, TSPY16P, IGKV1D-32, RP11-453N3.7, RP11-147B8.3, RP11-434J24.3, KRT18P53, LL22NC03-102D1.16, RP11-552E4.4,
RP11-1437A8.2, AC078974.2, IGLV3-30, IGHVII-65-1, CDY8P, IGHJ1P, IGHV3-65, RP11-395E19.5, GU182360.3, AC005042.1, AC006499.9, AC008622.1, AC010518.2, AC011380.1, AC012363.1, AC016734.1, AC022210.1, AC026449.1, AC055866.1, AC063956.1, AC063956.2, AC069499.1, AC073130.2, AC098784.1, AC104581.1,
AC105009.1, AL135842.1, AL138751.1, AL158839.1, AL162426.1, AL356135.1, AP001888.1, CH17-184J24.5, CR759815.1, CR847794.1, CT476828.15, CT476828.7, CT476828.8, GU182339.12, GU182339.6, GU182343.5, GU182347.12, GU182352.6, GU182354.3, GU182354.5, GU182358.3, IGHD1-1, IGHD1-14, IGHD1-20, IGHD1-26,
IGHD1-7, IGHD1OR15-1A, IGHD1OR15-1B, IGHD2-15, IGHD2-2, IGHD2-21, IGHD2-8, IGHD3-16, IGHD3-22, IGHD3-3, IGHD3-9, IGHD4-11, IGHD4-17, IGHD4-23, IGHD4-4, IGHD4OR15-4A, IGHD4OR15-4B, IGHD5-12, IGHD5-18, IGHD5-24, IGHD5-5, IGHD5OR15-5A, IGHD5OR15-5B, IGHD6-13, IGHD6-19,
IGHD6-25, IGHD6-6, IGHD7-27, IGHVIII-22-2, MICG, NMTRS-TGA3-1, RP1-66C13.2, RP11-145M9.2, RP11-157B13.10, RP11-324E6.8, RP11-467N20.8, RP4-655C5.7, RP6-166C19.18, RP6-166C19.23, TEX28P1, TEX28P2, TRBD1, TRDD1, TRDD2, TRDD3, USP9YP24, VN1R105P, WI2-1043J20.1, XXBAC-BCX105G6.11, ZNF736P12Y,
GU182353.5, GU182355.5, IGHD2OR15-2A, IGHD2OR15-2B, AL049872.1, RP6-166C19.17, RP6-166C19.20, H2ACP1, GU182357.5, RP11-429G17.2, ELOCP12, ELOCP6, RP11-651H2.1, RP11-586K12.7, AC018902.1, TSPY21P, ELOCP35, REXO1L9P, TRBJ2-1, IGKV2-36, CTD-3216D2.4, RP11-56L13.6, TSPY18P, TSPY19P, CH17-184J24.3,
CH17-184J24.4, CH17-220P3.1, CH17-220P3.2, CH17-220P3.3, AC007322.5, IGKV2-4, RP11-539E17.3, MTND1P1, AC006335.10, IGHV1-12, RP1-43O17.2, REXO1L4P, RP11-373F14.2, RP11-27G13.5, KRTAP9-11P, RP1-81D8.6, IGHVII-67-1, CT47A6, CT476828.1, CT476828.10, CT476828.12, CT476828.13, CT476828.14, CT476828.16, CT476828.17
